Organism: Homo sapiens
Source: MSigDB 2026.2.Hs, miRDB microRNA targets

Members (14):
ABI3, ASPNAT, BRD2, EMP1, GPR61, PEG10, RNF222, SOX11, SRGAP3, SRP19, SUPT4H1, TM7SF3, ZBTB34, ZNF728

Gene list: MIR1470
Genes predicted to be targets of miRBase v22 microRNA hsa-miR-1470 in miRDB v6.0 with MirTarget v4 prediction scores > 80 (high confidence targets).
Publication: PMID 31504780
